Organism: Homo sapiens
Source: miEAA, miRTarBase mature

microRNAs (19):
- hsa-miR-302f
- hsa-miR-548at-5p
- hsa-miR-6771-3p
- hsa-miR-5580-3p
- hsa-miR-6089
- hsa-miR-4684-5p
- hsa-miR-1277-5p
- hsa-miR-5579-5p
- hsa-miR-7112-5p
- hsa-miR-548c-3p
- hsa-miR-3919
- hsa-miR-5008-5p
- hsa-miR-3675-3p
- hsa-miR-16-5p
- hsa-miR-5011-5p
- hsa-miR-219b-3p
- hsa-miR-30a-5p
- hsa-miR-190a-3p
- hsa-miR-3123

microRNA set: DHX36
